Kif5b
Mus musculus, miEAA, NPInter mature

microRNAs (31):
mmu-miR-126a-5p, mmu-miR-132-3p, mmu-miR-141-3p, mmu-miR-15a-3p, mmu-miR-15b-3p, mmu-miR-16-1-3p, mmu-miR-1907, mmu-miR-1941-3p, mmu-miR-195a-5p, mmu-miR-200c-3p, mmu-miR-205-5p, mmu-miR-298-5p, mmu-miR-302b-3p, mmu-miR-302c-3p, mmu-miR-322-3p, mmu-miR-325-3p, mmu-miR-342-3p, mmu-miR-361-5p, mmu-miR-374b-3p, mmu-miR-411-3p, mmu-miR-466i-3p, mmu-miR-497a-5p, mmu-miR-503-3p, mmu-miR-509-3p, mmu-miR-543-3p,
mmu-miR-694, mmu-miR-742-3p, mmu-miR-743a-3p, mmu-miR-743b-3p, mmu-miR-875-3p, mmu-miR-882
